Gene set: IFNB1
Species: Homo sapiens
Database: Harmonizome dataset Pathway Commons Protein-Protein Interactions
Description: interferon, beta 1, fibroblast.  (NCBI Entrez Gene Database, 3456)
Link: http://www.ncbi.nlm.nih.gov/gene/3456
Set type: interacting protein
Association: protein-protein associations from low-throughput or high-throughput protein-protein interaction data
Measurement: association by data aggregation

Genes (12):
- IFNAR1 (interferon alpha and beta receptor subunit 1)
- IFNAR2 (interferon alpha and beta receptor subunit 2)
- ISG15 (ISG15 ubiquitin like modifier)
- JAK1 (Janus kinase 1)
- PPM1B (protein phosphatase, Mg2+/Mn2+ dependent 1B)
- PTPN1 (protein tyrosine phosphatase non-receptor type 1)
- PTPN11 (protein tyrosine phosphatase non-receptor type 11)
- PTPN6 (protein tyrosine phosphatase non-receptor type 6)
- SOCS1 (suppressor of cytokine signaling 1)
- SOCS3 (suppressor of cytokine signaling 3)
- STAT1 (signal transducer and activator of transcription 1)
- TYK2 (tyrosine kinase 2)
